# Arteriolar Hyalinosis

Organism: Homo sapiens
Source: Harmonizome dataset DisGeNET Gene-Disease Associations
Set type: disease
Association: gene-disease associations curated from genetic association studies
Measurement: genetic association by data aggregation from genome-wide association and other genetic association studies

Genes (7):
- RAPGEF5 (Rap guanine nucleotide exchange factor 5)
- CST3 (cystatin C)
- CYP3A5 (cytochrome P450 family 3 subfamily A member 5)
- NT5C1A (5'-nucleotidase, cytosolic IA)
- MPV17 (mitochondrial inner membrane protein MPV17)
- KL (klotho)
- CABIN1 (calcineurin binding protein 1)

Link: https://www.disgenet.org/browser/0/1/0/C0442833
